corneal neovascularization
Homo sapiens, Alliance of Genome Resources disease annotations

New blood vessels originating from the corneal veins and extending from the limbus into the adjacent CORNEAL STROMA. Neovascularization in the superficial and/or deep corneal stroma is a sequel to numerous inflammatory diseases of the ocular anterior segment, such as TRACHOMA, viral interstitial KERATITIS, microbial KERATOCONJUNCTIVITIS, and the immune response elicited by CORNEAL TRANSPLANTATION.

Identifier: DOID:11382
Synonyms: Corneal Angiogenesis; Corneal Neovascularizations
Parent terms: is a corneal disease; is a keratitis; is a Ocular Neovascularization
Evidence codes: IAGP association of genotype and phenotype; IDA direct assay; IEA electronic annotation; IMP mutant phenotype

Associated genes (8):
- DDR2 (discoidin domain receptor tyrosine kinase 2): implicated, IAGP
- FGF2 (fibroblast growth factor 2): implicated, IDA PMID:11437330
- FLT1 (fms related receptor tyrosine kinase 1): implicated via orthology, IEA based on Flt1 (Rno)
- IL1RN (interleukin 1 receptor antagonist): implicated, IDA PMID:10359324
- ITGAV (integrin subunit alpha V): implicated via orthology, IEA based on Itgav (Rno)
- MUC4 (mucin 4, cell surface associated): marker via orthology, IEA based on Muc4 (Rno)
- SERPINF1 (serpin family F member 1): implicated, IMP PMID:19596319
- TNFAIP6 (TNF alpha induced protein 6): implicated, IDA PMID:20837529
